# positive regulation of chemotaxis

Organism: Homo sapiens
Source: Gene Ontology annotations
Aspect: biological process
Evidence codes: IBA biological aspect of ancestor; IDA direct assay; IEA electronic annotation; IMP mutant phenotype; ISS sequence or structural similarity

Any process that activates or increases the frequency, rate or extent of the directed movement of a motile cell or organism in response to a specific chemical concentration gradient.

Genes annotated directly (19):
- CXCL12 (C-X-C motif chemokine ligand 12): involved in, IEA
- STX3 (syntaxin 3): involved in, IMP PMID:21720706
- AIF1 (allograft inflammatory factor 1): involved in, IDA (occurs in peripheral blood mononuclear cell; part of positive regulation of mononuclear cell migration) PMID:24796669
- STX4 (syntaxin 4): involved in, IMP PMID:21720706
- CXCR3 (C-X-C motif chemokine receptor 3): involved in, IDA PMID:12782716
- P2RY12 (purinergic receptor P2Y12): involved in, ISS (part of cellular response to ATP; occurs in microglial cell; part of cerebral cortex radial glia-guided migration)
- TGFB1 (transforming growth factor beta 1): involved in, IDA PMID:18555217
- PDGFB (platelet derived growth factor subunit B): involved in, IDA PMID:19019919; IDA PMID:9409235
- CTTN (cortactin): involved in, IEA
- CCL21 (C-C motif chemokine ligand 21): involved in, ISS
- CCL26 (C-C motif chemokine ligand 26): involved in, IDA PMID:10373330
- F2RL1 (F2R like trypsin receptor 1): involved in, ISS; IEA
- PPM1F (protein phosphatase, Mg2+/Mn2+ dependent 1F): involved in, IMP PMID:20016286
- THBS1 (thrombospondin 1): involved in, IDA PMID:18555217; IEA
- RARRES2 (retinoic acid receptor responder 2): involved in, ISS; IBA; IEA
- PDGFRB (platelet derived growth factor receptor beta): involved in, ISS; IEA
- CCL19 (C-C motif chemokine ligand 19): involved in, ISS
- PDGFRA (platelet derived growth factor receptor alpha): involved in, IMP PMID:2554309
- TREM2 (triggering receptor expressed on myeloid cells 2): involved in, ISS (occurs in brain; occurs in microglial cell); IEA

Further genes annotated to more specific terms (116):
- ADAM10 (ADAM metallopeptidase domain 10)
- ADAM17 (ADAM metallopeptidase domain 17)
- AKIRIN1 (akirin 1)
- ANO6 (anoctamin 6)
- APP (amyloid beta precursor protein)
- AZU1 (azurocidin 1)
- BMPR2 (bone morphogenetic protein receptor type 2)
- C1QBP (complement C1q binding protein)
- C3AR1 (complement C3a receptor 1)
- C5AR1 (complement C5a receptor 1)
- CALR (calreticulin)
- CAMK1D (calcium/calmodulin dependent protein kinase ID)
- CASR (calcium sensing receptor)
- CCL1 (C-C motif chemokine ligand 1)
- CCL2 (C-C motif chemokine ligand 2)
- CCL3 (C-C motif chemokine ligand 3)
- CCL4 (C-C motif chemokine ligand 4)
- CCL5 (C-C motif chemokine ligand 5)
- CCL7 (C-C motif chemokine ligand 7)
- CCR1 (C-C motif chemokine receptor 1)
- CCR2 (C-C motif chemokine receptor 2)
- CCR6 (C-C motif chemokine receptor 6)
- CCR7 (C-C motif chemokine receptor 7)
- CD74 (CD74 molecule)
- CDH13 (cadherin 13)
- CMKLR1 (chemerin chemokine-like receptor 1)
- CREB3 (cAMP responsive element binding protein 3)
- CSF1 (colony stimulating factor 1)
- CSF1R (colony stimulating factor 1 receptor)
- CX3CR1 (C-X3-C motif chemokine receptor 1)
- CXCL10 (C-X-C motif chemokine ligand 10)
- CXCL13 (C-X-C motif chemokine ligand 13)
- CXCL17 (C-X-C motif chemokine ligand 17)
- CXCL8 (C-X-C motif chemokine ligand 8)
- DAPK2 (death associated protein kinase 2)
- DEFB124 (defensin beta 124)
- DEFB131A (defensin beta 131A)
- DNM1L (dynamin 1L)
- DSCAM (DS cell adhesion molecule)
- EDN1 (endothelin 1)
- EDN2 (endothelin 2)
- EDN3 (endothelin 3)
- F3 (coagulation factor III, tissue factor)
- F7 (coagulation factor VII)
- FGF16 (fibroblast growth factor 16)
- FGF18 (fibroblast growth factor 18)
- FGF2 (fibroblast growth factor 2)
- FGFR1 (fibroblast growth factor receptor 1)
- FPR2 (formyl peptide receptor 2)
- GAS6 (growth arrest specific 6)
- HMGB1 (high mobility group box 1)
- HSPB1 (heat shock protein family B (small) member 1)
- IL12A (interleukin 12A)
- IL16 (interleukin 16)
- IL23A (interleukin 23 subunit alpha)
- IL34 (interleukin 34)
- IL6 (interleukin 6)
- IL6R (interleukin 6 receptor)
- ITGA2 (integrin subunit alpha 2)
- KDR (kinase insert domain receptor)
- LGALS9 (galectin 9)
- LGMN (legumain)
- LPAR1 (lysophosphatidic acid receptor 1)
- MAPK1 (mitogen-activated protein kinase 1)
- MAPK3 (mitogen-activated protein kinase 3)
- MCU (mitochondrial calcium uniporter)
- MDK (midkine)
- MEGF8 (multiple EGF like domains 8)
- MET (MET proto-oncogene, receptor tyrosine kinase)
- MOSPD2 (motile sperm domain containing 2)
- MSTN (myostatin)
- MYO1F (myosin IF)
- NCKAP1L (NCK associated protein 1 like)
- NEDD9 (neural precursor cell expressed, developmentally down-regulated 9)
- NRP1 (neuropilin 1)
- NTF3 (neurotrophin 3)
- NTRK3 (neurotrophic receptor tyrosine kinase 3)
- OXSR1 (oxidative stress responsive kinase 1)
- P2RX4 (purinergic receptor P2X 4)
- PDGFD (platelet derived growth factor D)
- PERP (p53 apoptosis effector related to PMP22)
- PGF (placental growth factor)
- PLA2G7 (phospholipase A2 group VII)
- PRKD1 (protein kinase D1)
- PRKD2 (protein kinase D2)
- PTK2 (protein tyrosine kinase 2)
- PTK2B (protein tyrosine kinase 2 beta)
- PTN (pleiotrophin)
- RAC1 (Rac family small GTPase 1)
- RAC2 (Rac family small GTPase 2)
- RIPOR2 (RHO family interacting cell polarization regulator 2)
- S100A14 (S100 calcium binding protein A14)
- S100A7 (S100 calcium binding protein A7)
- S1PR1 (sphingosine-1-phosphate receptor 1)
- SCG2 (secretogranin II)
- SEMA5A (semaphorin 5A)
- SERPINE1 (serpin family E member 1)
- SLIT2 (slit guidance ligand 2)
- SMAD3 (SMAD family member 3)
- SMOC2 (SPARC related modular calcium binding 2)
- SPI1 (Spi-1 proto-oncogene)
- STK39 (serine/threonine kinase 39)
- SWAP70 (switching B cell complex subunit SWAP70)
- THBS4 (thrombospondin 4)
- TIRAP (TIR domain containing adaptor protein)
- TMSB4X (thymosin beta 4 X-linked)
- TNFSF18 (TNF superfamily member 18)
- TRPV4 (transient receptor potential cation channel subfamily V member 4)
- VEGFA (vascular endothelial growth factor A)
- VEGFB (vascular endothelial growth factor B)
- VEGFC (vascular endothelial growth factor C)
- VEGFD (vascular endothelial growth factor D)
- WNK1 (WNK lysine deficient protein kinase 1)
- WNT5A (Wnt family member 5A)
- XCL1 (X-C motif chemokine ligand 1)
- ZNF580 (zinc finger protein 580)

Identifier: GO:0050921
Synonyms: up regulation of chemotaxis; up-regulation of chemotaxis; upregulation of chemotaxis
Parent terms: is a positive regulation of response to external stimulus; is a positive regulation of locomotion; is a regulation of chemotaxis
Regulates: positively regulates chemotaxis
Child terms with annotated genes: positive regulation of leukocyte chemotaxis (92); positive regulation of axon extension involved in axon guidance (7); positive regulation of negative chemotaxis (1); positive regulation of positive chemotaxis (22); positive regulation of smooth muscle cell chemotaxis (4); positive regulation of cell chemotaxis to fibroblast growth factor (3); positive regulation of astrocyte chemotaxis (1); positive regulation of endothelial cell chemotaxis (15)
